Organism: Rattus norvegicus
Source: Gene Ontology annotations
Aspect: biological process
Evidence codes: ISO sequence orthology; ISS sequence or structural similarity

Genes annotated directly (2):
- Chga (chromogranin A): involved in, ISS; ISO
- Prkca (protein kinase C, alpha): involved in, ISS; ISO

GO term: positive regulation of dense core granule biogenesis
Any process that activates or increases the frequency, rate or extent of dense core granule biogenesis.
Identifier: GO:2000707
Parent terms: is a positive regulation of cellular component biogenesis; is a regulation of dense core granule biogenesis
Regulates: positively regulates dense core granule biogenesis
